Gene list: Abnormal Peyer's Patch Morphology MP:0000696
Species: Mus musculus
Database: Enrichr library MGI Mammalian Phenotype Level 4 2024
Set type: genes associated with a phenotype
Resource: http://www.informatics.jax.org/

Genes (27):
Bcl3, Bcl6, Ccr6, Cd207, Cxcl13, Cxcr5, Dock2, Foxn1, Foxp3, Igkc, Lgals9, Nfkb2, Polm, Prkcz, Prkdc, Ptpn6, Rag2, Relb, Runx1, Socs1, Spib, Tcirg1, Tlr7, Tnf, Tnfrsf1a,
Tnip1, Trp53
